Organism: Danio rerio
Source: FishEnrichr library GO Biological Process 2018
Set type: genes annotated to a Gene Ontology biological process

Genes (18):
ba2 cat hbaa1 hbaa2 hbae1.1 hbae3 hbae4 hbae5 hbba1 hbba2 hbbe2 hbbe3 prdx1 prdx2 prdx4 prdx5 prdx6 si:ch211-5k11

Gene set: hydrogen peroxide catabolic process (GO:0042744)
